Relations of Homo sapiens CCK in curated interaction databases, through Pathway Commons

CCK interacts with ADAL (IntAct) [PMID 32814053]; ADAMTSL4 (IntAct) [PMID 32814053]; ANKEF1 (IntAct) [PMID 32814053]; ARL6IP4 (IntAct) [PMID 32814053]; ASCL4 (IntAct) [PMID 32814053]; BRWD1 (IntAct) [PMID 32814053]; CBX4 (IntAct) [PMID 32814053]; CCKAR (BioGRID/HPRD) [PMID 10400673]; CCKBR (BioGRID/HPRD) [PMID 10438490, 12695525, 15001692, 15520004]; CFAP100 (IntAct) [PMID 32814053]; CHMP7 (IntAct) [PMID 32814053]; CIAO2B (IntAct) [PMID 32814053]; CITED1 (IntAct) [PMID 32814053]; CPE (HPRD) [PMID 9275097]; ENPEP (HPRD) [PMID 8804068]; EPM2A (IntAct) [PMID 32814053]; ESRP1 (IntAct) [PMID 32814053]; FYN (IntAct) [PMID 32814053]; GABPB1 (IntAct) [PMID 32814053]; H2AP (IntAct) [PMID 32814053]; H3-5 (IntAct) [PMID 32814053]; HCCS (IntAct) [PMID 32814053]; HELLS (IntAct) [PMID 32814053]; JPT1 (IntAct) [PMID 32814053]; KRT222 (IntAct) [PMID 32814053].
CCK interacts with LGALS9C (IntAct) [PMID 32814053]; LHX5 (IntAct) [PMID 32814053]; LPAL2 (IntAct) [PMID 32814053]; MCFD2 (IntAct) [PMID 32814053]; MEP1A (HPRD) [PMID 11278902]; MEP1B (HPRD) [PMID 11278902]; MYC (IntAct) [PMID 32814053]; NAGK (IntAct) [PMID 32814053]; NFYB (IntAct) [PMID 32814053]; NUP43 (IntAct) [PMID 32814053]; NUP54 (IntAct) [PMID 32814053]; PPARA (IntAct) [PMID 32814053]; PPBP (IntAct) [PMID 32814053]; PPP1R21 (IntAct) [PMID 32814053]; PRPH2 (IntAct) [PMID 32814053]; PTPN4 (IntAct) [PMID 32814053]; REEP6 (IntAct) [PMID 32814053]; RELA (IntAct) [PMID 32814053]; RGR (IntAct) [PMID 32814053]; RHEB (IntAct) [PMID 32814053]; RPS4X (IntAct) [PMID 32814053]; RUSC1-AS1 (IntAct) [PMID 32814053]; SH3BP5L (IntAct) [PMID 32814053]; SLFN12 (IntAct) [PMID 32814053]; SPRY4 (IntAct) [PMID 32814053].
CCK interacts with SPRYD7 (IntAct) [PMID 32814053]; SPSB1 (IntAct) [PMID 32814053]; SYMPK (IntAct) [PMID 32814053]; TRIM68 (BioGRID) [PMID 33961781]; UBE2G1 (IntAct) [PMID 32814053]; UBQLN2 (IntAct/BioGRID) [PMID 32296183]; VPS54 (IntAct) [PMID 32814053]; WBP1L (IntAct) [PMID 32814053]; ZBTB8OS (IntAct) [PMID 32814053]; ZC2HC1C (IntAct) [PMID 32814053]; ZNF333 (IntAct) [PMID 32814053].